Relations of Homo sapiens POC1A in curated interaction databases, through Pathway Commons

POC1A interacts with AHCYL1 (IntAct/BioGRID) [PMID 26638075]; AKIP1 (IntAct/BioGRID) [PMID 26638075, 33961781]; AP4B1 (IntAct/BioGRID) [PMID 26638075]; ATG2B (IntAct/BioGRID) [PMID 26638075]; ATXN3 (IntAct) [PMID 32814053]; BEND3 (BioGRID) [PMID 33961781]; BGLAP (BioGRID) [PMID 33961781]; BLOC1S4 (BioGRID) [PMID 33961781]; BLOC1S6 (BioGRID) [PMID 33961781]; BRK1 (BioGRID) [PMID 33961781]; BTF3 (IntAct/BioGRID) [PMID 26638075]; CALR (IntAct) [PMID 32814053]; CAMSAP1 (IntAct/BioGRID) [PMID 26638075]; CCDC66 (IntAct/BioGRID) [PMID 26638075]; CCT2 (IntAct/BioGRID) [PMID 26186194, 26638075, 28514442]; CCT3 (IntAct/BioGRID) [PMID 26186194, 26638075, 28514442]; CCT4 (IntAct/BioGRID) [PMID 26186194, 26638075, 28514442]; CCT5 (IntAct/BioGRID) [PMID 26186194, 26638075, 28514442]; CCT6A (IntAct/BioGRID) [PMID 26186194, 26638075, 28514442]; CCT7 (IntAct/BioGRID) [PMID 26186194, 26638075, 28514442]; CCT8 (IntAct/BioGRID) [PMID 26186194, 26638075, 28514442]; CDH1 (IntAct) [PMID 32814053]; CENPH (IntAct/BioGRID) [PMID 26638075]; CEP44 (IntAct/BioGRID) [PMID 26638075, 32060285]; CKAP2 (IntAct/BioGRID) [PMID 26638075].
POC1A interacts with CKB (IntAct/BioGRID) [PMID 26638075]; CLOCK (BioGRID) [PMID 33961781]; CNGA4 (BioGRID) [PMID 33961781]; COG6 (IntAct/BioGRID) [PMID 28514442, 33961781]; COMMD2 (IntAct/BioGRID) [PMID 26638075]; COMMD4 (IntAct/BioGRID) [PMID 26638075]; CORO1A (IntAct/BioGRID) [PMID 26186194, 28514442, 33961781]; CORO6 (IntAct/BioGRID) [PMID 28514442, 33961781]; CRYBG3 (IntAct/BioGRID) [PMID 26638075]; DAP3 (IntAct/BioGRID) [PMID 26496610]; DDX3Y (IntAct/BioGRID) [PMID 26638075]; DHFR2 (BioGRID) [PMID 33961781]; DLST (IntAct) [PMID 32814053]; DNAAF2 (IntAct/BioGRID) [PMID 26638075]; DNAJA2 (IntAct/BioGRID) [PMID 26638075]; ECD (IntAct/BioGRID) [PMID 26638075]; ENO2 (IntAct/BioGRID) [PMID 26638075]; FAAP100 (BioGRID) [PMID 33961781]; FAM161A (IntAct/BioGRID) [PMID 26638075]; FGFR1OP2 (BioGRID) [PMID 22939629]; FKBP15 (BioGRID) [PMID 33961781]; FKBP4 (IntAct/BioGRID) [PMID 26638075]; FTL (BioGRID) [PMID 33961781]; GTSE1 (IntAct/BioGRID) [PMID 26638075]; HAUS4 (IntAct/BioGRID) [PMID 26638075].
POC1A interacts with HNF4A (BIND) [PMID 14988562]; HNRNPH1 (BioGRID) [PMID 26760575]; HSPA1L (BioGRID) [PMID 26186194]; HSPA6 (IntAct/BioGRID) [PMID 26186194, 28514442]; HSPA8 (IntAct/BioGRID) [PMID 26186194, 28514442]; HTT (IntAct) [PMID 32814053]; IBTK (IntAct/BioGRID) [PMID 26638075]; IFT57 (IntAct/BioGRID) [PMID 26186194, 28514442, 33961781]; IKZF1 (IntAct/BioGRID) [PMID 28514442, 33961781]; INSYN1 (BioGRID) [PMID 33961781]; KCTD10 (BioGRID) [PMID 33961781]; KHDC1 (BioGRID) [PMID 33961781]; KRT73 (BioGRID) [PMID 33961781]; LARP1B (IntAct/BioGRID) [PMID 26638075]; LTV1 (IntAct/BioGRID) [PMID 26638075]; LUZP1 (IntAct/BioGRID) [PMID 26638075]; MAP7D1 (IntAct/BioGRID) [PMID 26638075]; MAP7D3 (IntAct/BioGRID) [PMID 26638075]; MAPRE2 (IntAct/BioGRID) [PMID 26638075]; MATN2 (BioGRID) [PMID 33961781]; MDM1 (IntAct/BioGRID) [PMID 28514442, 33961781]; MIIP (IntAct/BioGRID) [PMID 26638075, 33961781]; MTUS1 (IntAct/BioGRID) [PMID 26638075]; MYH11 (IntAct/BioGRID) [PMID 26496610]; MYO5C (IntAct/BioGRID) [PMID 26496610].
POC1A interacts with NCAPH (IntAct/BioGRID) [PMID 26638075]; NEK7 (IntAct) [PMID 32814053]; NELL2 (IntAct/BioGRID) [PMID 28514442, 33961781]; NOB1 (IntAct/BioGRID) [PMID 26638075]; NUDC (IntAct/BioGRID) [PMID 25036637, 26638075, 33961781]; PDCL (IntAct/BioGRID) [PMID 26186194, 26638075]; PDCL3 (IntAct/BioGRID) [PMID 26638075]; PECAM1 (IntAct) [PMID 32814053]; PELO (IntAct/BioGRID) [PMID 26638075]; PFDN1 (IntAct/BioGRID) [PMID 26638075]; PFDN2 (IntAct/BioGRID) [PMID 26638075]; PFDN4 (IntAct/BioGRID) [PMID 26638075]; PFDN5 (IntAct/BioGRID) [PMID 26638075]; PFDN6 (IntAct/BioGRID) [PMID 26638075]; PLEKHA5 (IntAct/BioGRID) [PMID 26638075]; POC1B (IntAct/BioGRID) [PMID 26186194, 26638075, 28514442, 33961781]; POC5 (IntAct/BioGRID) [PMID 26638075]; POTEF (IntAct/BioGRID) [PMID 28514442]; PPP1R12A (BioGRID) [PMID 33961781]; PSMD9 (BioGRID) [PMID 33961781]; R3HCC1L (IntAct/BioGRID) [PMID 26638075]; RASSF8 (IntAct/BioGRID) [PMID 26186194, 28514442, 33961781]; RIOK1 (IntAct/BioGRID) [PMID 26638075]; RNF168 (BioGRID) [PMID 22939629]; RPAP3 (IntAct/BioGRID) [PMID 26638075].
POC1A interacts with RRM2 (IntAct/BioGRID) [PMID 26638075]; SAP30BP (BioGRID) [PMID 33961781]; SIAE (IntAct/BioGRID) [PMID 26186194, 28514442]; SIL1 (IntAct/BioGRID) [PMID 28514442, 31258504, 33961781]; SKA3 (IntAct/BioGRID) [PMID 26638075]; SLAIN2 (IntAct/BioGRID) [PMID 26638075]; SNAPC5 (BioGRID) [PMID 33961781]; SUGT1 (IntAct/BioGRID) [PMID 26638075]; SUPT5H (IntAct/BioGRID) [PMID 26496610]; SYNPO (IntAct/BioGRID) [PMID 26496610]; TAF2 (IntAct/BioGRID) [PMID 26638075]; TCHP (IntAct/BioGRID) [PMID 26638075]; TCP1 (IntAct/BioGRID) [PMID 26186194, 26638075, 28514442]; TDRD3 (IntAct/BioGRID) [PMID 26638075]; TMCC3 (BioGRID) [PMID 33961781]; TOP3B (IntAct/BioGRID) [PMID 26638075]; TSKS (IntAct/BioGRID) [PMID 28514442, 33961781]; TTK (IntAct/BioGRID) [PMID 26638075]; TUBG1 (BioGRID) [PMID 32060285]; TXNDC9 (IntAct/BioGRID) [PMID 26186194, 26638075]; U2AF2 (BioGRID) [PMID 22939629]; UNC45A (IntAct/BioGRID) [PMID 26638075]; VBP1 (IntAct/BioGRID) [PMID 26638075]; WASHC3 (IntAct/BioGRID) [PMID 28514442, 33961781]; WDR45 (IntAct/BioGRID) [PMID 26638075].
POC1A interacts with WHAMMP3 (BioGRID) [PMID 33961781]; XRN1 (IntAct/BioGRID) [PMID 26638075]; YEATS4 (BioGRID) [PMID 33961781]; ZNRD2 (IntAct/BioGRID) [PMID 28514442, 33961781].